# response to quercetin

Organism: Rattus norvegicus
Source: Gene Ontology annotations
Aspect: biological process
Evidence codes: IEP expression pattern; ISO sequence orthology

Any process that results in a change in state or activity of a cell or an organism (in terms of movement, secretion, enzyme production, gene expression, etc.) as a result of a quercetin stimulus.

Genes annotated directly (10):
- Abcb1a (ATP binding cassette subfamily B member 1A): involved in, IEP PMID:24914722
- Axin1 (axin 1): involved in, IEP PMID:28032729
- Higd2a (HIG1 hypoxia inducible domain family, member 2A): acts upstream of or within, ISO
- Il6 (interleukin 6): involved in, IEP PMID:37112606
- Lgals3 (galectin 3): involved in, IEP PMID:28032729
- Msh2 (mutS homolog 2): involved in, IEP PMID:18095365
- Pdgfb (platelet derived growth factor subunit B): involved in, IEP PMID:16156274
- Pten (phosphatase and tensin homolog): involved in, IEP PMID:18095365
- Tnf (tumor necrosis factor): involved in, IEP PMID:37112606
- Wnt5a (Wnt family member 5A): involved in, IEP PMID:28032729

Identifier: GO:1905235
Parent terms: is a response to flavonoid
